Gene list: cochlear nuclei
Species: Homo sapiens
Database: Harmonizome dataset Allen Brain Atlas Prenatal Human Brain Tissue Gene Expression Profiles
Set type: tissue
Association: gene-tissue associations by differential expression of gene across tissues
Measurement: gene expression by microarray

High expression (1261):
PIK3R5, ATOH7, P2RY8, GKN1, DDX11, ASB9, TBC1D3F, RCN3, TKFC, KCNC1, KRT15, IL4, CRYBA2, FITM1, IL1B, TNFSF15, CD8B, MAFB, CR1, OPLAH, LRRN4CL, SMYD3, AMDHD1, ARID5A, KCNH5,
ZNF503, ELOVL7, MRPL35, SLC15A3, CHRD, MRPS25, IL17B, C10orf71, TMEM233, SLC17A5, PVALB, ZNF862, TWIST2, CABLES1, UTP4, SYTL2, AURKAIP1, SV2B, FAH, DNLZ, PRSS33, SNTB2, FABP4, TCP10L, TMEM38A,
ACOXL, CYP4B1, MAF, GAST, PTGDR2, NPBWR1, MITF, ASGR2, CYB5A, SCIN, MYF6, TRMT10A, GK, DGKG, MRPS18B, CYC1, DMBT1, PSEN2, FBP1, SLC30A2, PLAAT2, SYNGR4, HOXA2, EMB, ATP5MC1P5,
HOXD11, MYCNOS, HAGHL, RASGRF1, MRPL12, DHRS11, RELL2, PTH1R, ENPP1, TCP10L3, TESMIN, MAT1A, RAB3IP, TRPC3, ANXA9, SCP2D1, TP53AIP1, SP6, TNNC2, CLEC2L, SIPA1L3, BNC2, SIPA1L2, PIWIL3, CCDC169,
CIB4, BCAR1, NAA38, SPINK2, CYCS, LTBP2, COL5A2, CCK, MTUS2, EPHA1, GLIS1, UQCR10, FCHSD1, PRADC1, MORC1, UROS, KSR1, SLC16A6, TRAM2-AS1, GPAT3, COX5B, CABP2, FNDC5, SLC16A6P1, KRT25,
NDUFS8, EVPLL, SLC44A3, RBP4, SPACDR, RAX, CEACAM20, SECTM1, HTR1E, NDUFB6, ELAVL4, CCDC122, TESC, ALOX5, ZBTB42, TLN2, C16orf78, CPLX1, GHRL, LOC100289361, CD1C, GABRR1, RASL11A, LOC401052, NR2E3,
GABRA6, CLTB, COX17, PCARE, UBE2F, CCL15, TRAM2, RFLNB, NDUFA6, LAD1, ADAD1, NFKB1, NDUFA8, MRPL41, PDZK1, EPHX1, MYOM1, SIGLEC5, FAM3B, CCNI, SLC16A8, PIEZO2, NPS, MAP7D2, SOD3,
KGD4, RABGGTB, OSBPL1A, NEFM, RAB11FIP2, TLDC2, HSD11B1, CPNE4, PPARGC1A, SYMPK, SLC6A5, CHRDL2, PFKM, CTSA, FAM20A, EMILIN2, GARIN5A, LGI2, ANKRD29, PIP4P2, BHMT, HCG26, MRGPRX1, KCNK12, ABCF3,
SPIDR, IMPG1, ADAMTS14, COX5A, DMRTC2, TSPAN1, SIX4, PLEKHH3, CFL2, COX4I1, TPI1, ATG4D, SCUBE2, CARD14, LINC00886, CTAG2, SPRR1A, FAM86JP, PPL, EHD4, SNX21, GPR162, PIWIL2, MICOS13, VN1R1,
PRH2, NET1, P2RX6, NDUFV2, ARSG, CBLN1, C11orf42, KIF26B, ANGPTL7, KCNA1, MS4A1, DAB2IP, IGFBP6, GPR61, LOC728637, CMYA5, HOXB2, FTHL17, NUDT18, CD27, KRT4, MYG1, CDADC1, PRSS2, NDUFB9,
HCAR3, RYR2, ANKRD9, PGC, ACO2, RARB, IL36R, SCLY, MTMR4, SMIM1, HCP5, IDH3A, SLC22A16, PBLD, CHI3L2, BOLA3, CSRP3, RBKS, PNPLA4, EBF3, PDE4A, ARHGAP9, PLSCR5, TYRP1, LCAT,
RNLS, CLEC18B, DEPP1, ATP5MC1, TRIM47, LRP2, LOC644762, KRT35, MROH5, SLC7A7, DCBLD1, MICOS10, EMC9, MAP4, FBXO40, LINC00029, LINC02076, GABRD, ICA1, DACT2, SLC38A12, LINC00632, OR8H3, SPTBN5, FBXO2,
MKKS, DEFB1, EBF2, XCL1, GABRR3, TMEM37, CCNE1, P2RX6P, OXCT2, OGDHL, AGMAT, MINAR1, LOC730098, NECAB3, SHISA3, LINGO2, ATP5F1D, CYP4X1, NDUFB7, OR1F1, CUL9, MRPL55, NDRG2, PAIP2B, TXNL4A,
PTF1A, SEC14L2, NQO2, TLCD2, LANCL3, RWDD2B, CCDC140, UQCRH, CLEC18A, HOXC12, ALOX12, FMC1, UQCRFS1, NDUFA2, ALDOB, CDH3, HSPB9, UQCRHL, LOC729164, COL22A1, GYG1, PRCP, ISG20, PRTN3, SBF1P1,
NDUFS1, COX6A1, SLC29A4, AGK, SGCZ, LMBR1, DSCR8, CHST8, TSPAN4, ADRA2B, POU2AF3, GOT1, WIPI1, CEND1, MGC24103, MYPN, NRIP2, RAB42, NLRP3, MGST2, EEF2KMT, PCDHGB3, SPRR3, ALDH3A1, KIR2DL4,
SH3BP4, SYNM, LMOD3, PLCD4, HEPH, NEU3, SOX13, CYS1, EPN1, ADIRF, BICD1, BMP8A, LOC100129781, NTMT2, CXCL13, PRSS1, PIP5KL1, STAG3, SLC25A21-AS1, PRSS3P2, ATP6V1E2, GPR26, PCP4, PLCH2, P2RX1,
PLAAT3, CST5, GSTA2, RRBP1, TRNP1, HPCA, GABRE, ROR2, SERPINA5, CST3, FGF1, LBX1-AS1, LRMDA, MRPL27, COX10, IRF6, ANXA3, SCO2, COX8A, TUBA4A, HACD4, EPS8L2, SCN1A, CHRNA7, KCNQ3,
G0S2, C22orf31, CABS1, CDRT15P3, PCDHA5, SLC12A9, CYSTM1, NDUFAF1, FAM162A, ROPN1L, HPDL, LOC100131482, TNMD, KLHDC1, GEMIN8P4, MRO, EBF1, NDUFAB1, VASP, GALNT9, NDNF, PYROXD2, FERD3L, ANKRD30B, ASCC3,
TRPV1, LYSMD4, EFCC1, CRLF1, EPN3, OR14I1, TUT1, IGF1, FAM86B1, KLHL4, ZCWPW1, MRPS12, FMO2, EEF2K, MYADML, SLC25A19, IZUMO4, SDR16C5, SDSL, PAX2, RASAL2, TRAF5, CHDH, TMEM140, LOC440434,
SACK1F, SLC9A5, NRDE2, GPR50-AS1, STEAP3, COX7A1, ARMH1, PAH, MDN1, MMP25, TIMM9, HLA-DQA1, SURF4, CYP11A1, REEP6, UBE3C, NTPCR, NCOR2, PKDREJ, PCDHA1, STC2, ZC3H12A, KIF6, TGFBR3, ASPHD1,
CEMIP, THRSP, TMEM170B, MAP3K9, GNMT, CXCL8, SLC25A5P1, PCOLCE2, SV2C, CCDC80, SUSD3, SERPINE1, FRZB, AMD1, TMEM125, XAGE3, ARHGAP10, RNASET2, CEP85L, LINC01106, APOBEC3A, UGT3A2, TPI1P2, AP1M2, RASSF4,
FHL5, BCL2A1, ATP1A2, PRSS3, GDE1, RP9P, ATP5PD, MGC45800, C3orf22, OGDH, PRRT3, PARP8, ZFAND6, DUSP23, LINC00926, USP45, SIRT3, FERMT1, MARVELD2, B3GNT7, SPNS3, DESI1, DNAI3, ATP5ME, FAM167A,
IFI27L1, CAMK2N2, KCNC3, SPDYE5, MEIS1, RAMP1, SALL4, CYP2S1, FAM169A, GSX1, TFF3, NEFH, TENT5C, LOC100128174, COX7B, RWDD1, HHAT, DENND2D, VSIG8, ADSS1, SCAMP4, TSC22D4, LRRC43, HPCAL1, SUMF2,
KCNA3, GALNT17, TNFSF9, CLOCK, CLEC4G, ST14, AKAP3, TMPRSS6, RET, CERKL, CCL3L1, CFAP298, ZNF469, TAF4B, PERP, SOST, NXPH4, CHKA, ZP1, HSPB2, POLDIP2, ZMYM6, S100A13, NIPAL1, HTR1D,
NGF, BRINP1, URB1-DT, MICU3, OCEL1, CCDC89, STAT5A, GSTA3, GAL, TAMALIN, PPP2R5B, S100A16, CCL3, KCNJ5-AS1, FGF18, LIN7B, FGF2, ZNF702P, MEIS3P1, PSCA, MPP1, MRPL49, STAC2, LONRF3, MGST3,
MAK, SHISAL2A, DDX11L2, WSCD2, FAM74A4, MSRB2, POLR3B, MORN1, RFPL1, NDUFA12, TCEA3, TMEM191C, SNRNP25, TMEM74B, CDKL2, UNC93B1, OVOS1P, ARF5, BAG1, ODAD3, PLA2G4E, CHRFAM7A, MOBP, NME8, LRG1,
CD6, AGBL3, WFDC2, ZNF750, KRTDAP, LCN15, PSENEN, SMOC2, S100A6, DNAH7, RASSF9, HSPA2, OR5M9, VSTM4, CNRIP1, SLFN5, CXCL6, TLL1, CRIPTO3, WDR72, RGS4, RNF222, MXRA5, GNPTG, WWC2,
OR2L13, SURF2, NDUFA13, CPEB3, LOC440895, FAM86C1P, ITLN2, CD74, PARD6A, NRG2, ZFAND2A, GAL3ST2, DYNC1LI2, SLC12A1, LGR6, ABHD14B, CARD9, C17orf67, PALD1, BARHL1, TFEB, CPXM2, RTL4, HLA-DPA1, MAB21L1,
SOCS2, CARD19, TEDAR, FTH1P14, C19orf73, SLC25A5, GBA3, HACL2, SLC2A11, PTRH1, NOXO1, DEFA5, EXD3, DUSP2, SRRM3, HOXB3, BARX1, GPLD1, RFPL4A, SAXO5, FGR, NIPAL4, GASK1B, TYSND1, PAX3,
SRA1, GNLY, CFAP206, RGS7BP, DRC12, CTAG1B, FANK1, COCH, KLHDC8A, CT47A3, CUTA, CXCR2, BRINP2, VAV3, DLAT, SPON1, CKMT1A, GOLT1A, ARL2, MDS2, PROCA1, ULK4P3, NKAIN4, CISD1, GSTA1,
CDH13, NPPC, FZD10-AS1, CA13, PSG11, COL4A4, PF4V1, ADRB3, GIPC3, NWD1, PGAM1, LILRB3, TBC1D3P5, ATP2B3, FAM86B3P, GRIK4, TMEM191A, CMAHP, CCDC198, ELANE, WHAMMP3, HDDC2, CNTN5, RGP1, RALA,
RPS6KA1, FLCN, SYNPO2, ATG7, LAMP1, CKMT2, C17orf75, NKD2, TMEM114, OLFM2, AKR1D1, PRDM4, FBXO9, TAB3, FAM74A1, ARHGEF17, RGS9BP, MAP1LC3B, UQCC5, CAMK2N1, LOC100130691, CEBPB, LYPD8, PPP1R37, SNAI2,
LOC728743, ESRRA, ZBTB7B, PLXDC2, PHKG2, HCG18, ATP5PDP3, MMP7, TUBA4B, CHMP1A, HCST, C2CD4B, TOM1L2, S100B, RASSF10, PLEKHG1, CFAP45, CRTAM, RBMS3, GJD4, ZFYVE28, LRRC18, ALOX5AP, TTTY14, PAAF1,
SMAD1, DES, RGPD4-DT, NDUFB10, RAB41, WNT7A, GYPB, PPP1R14A, LOC729732, HOXA3, CCDC51, TLCD1, CCL20, BFSP2, RIMKLA, TBC1D24, OR6C2, FGF12, KANK1, SUGCT, NT5E, ALX3, ASGR1, CALHM6, LOC100131289,
IL18R1, SPMIP4, SLC4A4, FGL2, DNAJC4, NSUN4, WNT3, SLC18A1, LFNG, COMTD1, FTCDNL1, UNCX, PSTPIP2, FLVCR1-DT, EVI5, FGF9, SRPX, DCTN1-AS1, MCRIP2, SLC6A20, COMP, GGCT, RAB3IL1, LURAP1L, OR4A16,
TGFB2, INKA2, KIRREL3, ATP5MF, PTGER1, SGMS2, FAM81B, ZNF165, NUDT22, COLEC11, TFAP2B, DACH1, CPLX4, GFRA3, UBN2, CITED1, GAPT, TSR2, SSTR5, ZNF521, HNRNPUL2, LRRC37A17P, GPAT2, MGST1, LRRC23,
SAMD12, LUZP1, ABCA7, CILP, TPTE2P1, CCDC85A, RAB17, TRIM62, ABHD17AP3, SMIM29, FAHD1, PDLIM5, SAMD11, C14orf119, CBY3, FBF1, TRIM43, KLF2, NR1H4, ARL6IP5, PLAAT4, ST8SIA6, CFAP126, FGD5, CIB2,
ESRRG, RRAS, PTPN7, UQCRC2, MT3, SPRY1, SKOR1, REG1A, C8A, EYA2, DCDC1, NDUFB8, EPHA10, CCM2, TIRAP, ZFP42, FZD10, OLIG1, GPR143, SYT2, CD5, S100A4, S100A8, KCNH2, AVPI1,
UQCRHP2, ADAMTS20, CRB3, ZNF488, PRIMA1, TSPYL2, NEFL, LOC100129935, SRCIN1, PRDM5, NEURL3, IQSEC3, JDP2, NTRK1, COX6B1, LRCOL1, PEBP4, RILP, AGMO, PLA2G2A, EIF3J-DT, ANKRD23, PSMG1, FSTL4, CFAP92,
PPP6R1, PCP4L1, SMCO3, RAB39A, CALML3, RPP38-DT, NEIL2, DMRT1, SOCS1, CLDN5, ARLN, IFIT2, ASB6, HSFY1, ABHD17A, PLEKHG7, FUT8, ADAMTSL2, CORO6, ARHGEF25, ARHGAP31, RBPMS2, RAB6D, COL17A1, KCNMB2,
C1orf116, NCMAP, MGMT, TMPRSS11E, KIF19, TACC1, ESPL1, TAF9B, HSPA12B, KRTAP4-4, SPSB1, LOC124685, OXNAD1, NPHP1, NSUN5P1, GYPE, NPRL2, CLDN22, LOC100131943, OR2D2, CCR10, CFAP410, SLC5A8, RNF103, MXRA7,
SYNE4, ACBD5, STAR, SSUH2, PSORS1C1, S100A9, RASL12, RAB9B, COX7A2, NDUFS3, LOC644006, XKR5, UCP1, LOC100288798, OR2Z1, MPC1, SLC6A12, THBD, CIITA, NDUFA1, ASB11, OR1F2P, NEBL-AS1, SKAP1, GPX4,
MLPH, OTUD6A, PDRG1, MEF2A, LOC344593, ODAD4, SPDYE1, PDP2, PEBP1, APOE, PASD1, LYLDT1, RTL1, PLEKHB2, CELF1, WHRN, HSD17B1, ABCA4, CHRNA9, NOCT, SLC33A2, NDUFB1, RFPL3, AZIN2, DCAF8,
IFITM10, HAS1, MDH1, GLYATL1, BTNL9, TPTE, ABHD17AP4, LOC642441, TBC1D2, CDHR1, NXF2, RIMS4, ZNHIT1, MESP1, TGFBRAP1, DUSP3, KIAA1958, PDXK, ALDOA, VSIG1, ADCY9, HOMER2, ESX1, GFAP, LGALS7,
FAM89A, TP53TG1, RAB20, PFDN1, SACK1H, ACSL6, PNLDC1, ZNF672, ZNF774, PSTPIP1, SRGN, PLEKHA1, TMEM45B, SLC22A4, RSPH1, MRPL28, ANKRD17, LOC100288860, CLUL1, CACNG8, STAU2, ZNF365, NPTX2, SDHAF1, FKBP2,
PRSS27, SPMIP5, BCL2L11, RAI1, LIMS2, BMP5, CNTNAP1, CGN, ZMAT4, OLFML1, RAPGEF5, FRG2, FGF20, FABP12, HOMER1, PKN3, RAB33B, RBSN, CHIC2, CCND1, TBC1D9, METRNL, HLA-DRA, OLFML2B, TRIM50,
SH2D3C, SGPP1, UBE2D4, MATK, BCL3, IL1RN, NDUFC1, LOC100287852, CFAP90, METTL21A, SLC1A4, PCDHAC2, ZBTB47, GPX1P1, NUAK2, GJC2, GHR, PAPPA, ARHGAP22, ANK1, VIPR2, C1QTNF2, AFAP1L2, KATNAL2, CLNK,
SELENOO, SULT1A2, SCNN1G, CAPN3, HTR3A, LMCD1, DMKN, WFDC3, POC5, MRPS24, IL17RB, CARD10, GMPR, MMP23A, SUOX, IDH3G, DSP, BATF2, LINC00593, ISOC2, PHF24, AGTRAP, NPBWR2, MB, NME7,
BAK1, ACOT13, YAF2, EFEMP1, AKAP1, ICAM1, STIM1, CIB1, TIMCC, ICAM2, BMP2, C10orf105, BMS1P12, OR2T8, PGAM1P5, SLC29A1, LINC01140, MAP3K6, TRAPPC5, MSR1, FBXL15, EPHX4, CLMN, MTSS2, CSTA,
IGSF9B, NCEH1, KCNK1, CCDC170, LPAR3, MYL3, MBP, MESP2, LAMTOR4, CXCL12, ECM1, THBS4, HSPD1, TFR2, CEACAM4, SP5, PEX39, DPF3, VSTM1, MED12, TMEM154, ZNF205-AS1, PIN1, HOXD3, RAB6B,
SCAMP5, PPFIA3, LOC643797, SLC25A5-AS1, SLC6A2, CDH18, SLIRP-OT1, SLC22A10, PTPN3, COLEC12, CAVIN3

Low expression (348):
NKAP, LOC653602, OPHN1, DSEL, RICTOR, FANCL, PHC3, AKAP17A, MAPRE1, LOC646999, KRABD4, OPN3, TRIT1, TET1, TBL1XR1, DSTYK, DNAJC2, NKX2-1, ATP11B, BTAF1, TMEM135, MED13, CYP2U1, ACAD11, PHYKPL,
KMT2C, ZNF263, RFX3, MAP4K5, ABCC5, RBM14, GALC, ERCC5, PDE10A, DENND4A, PAXBP1, ZNF559, NUP160, PID1, TRIP12, UTP18, CRYZL1, SOAT1, MYD88, CHD9, RNF144A, ALKBH5, CDK13, XPR1, RNF180,
CENPC, ATP9B, KRT6C, MCFD2, LRRC37B, ST3GAL4, CLK1, ZNF582, DPY19L1, MAN2A1, CLIC4, BPTF, BNIP2, ZNF840P, EPC2, ZBED4, LINC02210, CCNK, LOC90834, PIGM, TRIM24, API5, GTF3C3, MACF1, DNAJC17,
UPF2, TUBGCP3, DDB2, DDX3X, JMJD4, PCNX1, MDM2, PCDHGB7, HEPACAM2, ATAD5, SUZ12, RPAIN, ADAT3, OR1L4, CENATAC, PLPP5, RNGTT, CACHD1, PSME4, GPR149, RAP2C, FXYD6, TMEM209, APOBEC4, PACC1,
LRP5L, ST8SIA2, LCLAT1, RBM5, SMC6, FAM120AOS, ZNF418, TRAPPC8, IPMK, ABT1, MTNAP1, STT3B, ZNF585B, PIK3CA, LINC01521, XRCC5, GTF2E2, ATRN, FER, HP1BP3, TEKT2, RCOR1, CNBP, ARIH1, HUNK,
ZNF419, NBR1, ODF1, LINC01560, PDS5A, C8orf76, LOC732272, MTMR6, LOXL3, USP47, EPHA5-AS1, CYP2R1, ALG2, PDGFC, ST6GALNAC3, RHOT1, KATNBL1, MAP3K14, HEXD, ZNF451, TRMT61B, ZC3H4, JPT2, ZNF180, DCTN4,
COX15, NUFIP1, ETFDH, MBD1, DYNC1I2P1, ZFAND5, ETNK1, CCDC142, ZNF321P, LINC00839, CCNL1, LOC150776, CBFA2T3, RHCG, ZNF16, MED6, AKAP9, OTX1, MTHFSD, DYNC1I2, NPY6RP, EPHA3, MAN2A2, ZNF286A, ZNF589,
ZNF837, YY1, COG3, TRIP13, MRE11, TAF1A, SCAF8, PIGO, ATP11C, WDSUB1, IFT70A, PTGFR, IKZF4, SVIL, PDIK1L, DTWD1, NSL1, KLHL5, KCNK2, FRYL, METTL13, PLXNA2, ACTR2, DENR, TRMT44,
TUG1, ZNF654, MBTPS1, HECA, TOMM70, TMEM39A, TAPT1, IFT70B, CAND1, TXLNG, USP13, SIRAL2, RC3H2, TOP2B, ZNF266, CALCOCO1, IL1RAPL1, PAPPA2, STK4, PRPF39, GIT2, HBS1L, BCOR, BNIPL, GGA1,
PIDD1, B3GNT2, NIFK, WDR53, MIA2, RUFY4, LOC729683, WDCP, LINC01551, ZNF41, DPYSL3, CIRBP, ZNF534, KIF2A, ALG6, TMEM184B, VANGL2, NPR2, OSBPL8, ZNF610, EML1, ARID4B, CD3G, PEX12, AKAP5,
GTF2I, DDX50, SNX7, PCAT4, CAPN11, CLCN6, NLRP14, DLX6-AS1, KRT5, RAE1, QNG1, RTL6, ANKRD16, UBXN7, CHRNA5, ZRANB2, LILRB2, UBR1, CMTR2, SRP72, TWF1, GPN3, SAMTOR, FBXO47, LEPROTL1,
BAGE3, SON, SLC36A4, RRP1B, VRK1, FEZF2, SNW1, DSG1, LRCH1, RAD50, ITSN2, TMED2, U2AF2, PALM, PTPRK, C1orf220, ZNF7, KMT5B, KCNRG, ROCK2, PHKB, CEP41, VEZT, SRGAP3, OR6C75,
APPBP2, SARNP, ANKRD20A7P, TTLL11, SUSD6, MB21D2, ZNF354C, GPKOW, EXOC4, LINC01548, GEN1, CETN3, ZNF615, POGZ, GRB10, FOXK2, SNX25, MATN4, CEP128, SMARCAD1, TBC1D31, CHTF8, KLF17P1, ZNF81, UHRF2,
BTN2A3P, WHR1B, FNTA, ZBTB14, FNBP4, YIPF4, RBBP6, TOGARAM1, ABHD13, FOXN4, PRMT9, SAPCD1, EPHA5, TAS2R20, ZNF530, AHCTF1, CCDC18, THAP5, SMARCE1, CRIPT, MALT1, RBM15, TDRKH
